Set: cdk2
Organism: Homo sapiens
Source: Harmonizome dataset GeneRIF Biological Term Annotations
Set type: biological term
Association: gene-biological term associations from literature-supported statements describing functions of genes
Measurement: association by literature curation
cyclin-dependent kinase 2. This gene encodes a member of a family of serine/threonine protein kinases that participate in cell cycle regulation. The encoded protein is the catalytic subunit of the cyclin-dependent protein kinase complex, which regulates progression through the cell cycle. Activity of this protein is especially critical during the G1 to S phase transition. This protein associates with and regulated by other subunits of the complex including cyclin A or E, CDK inhibitor p21Cip1 (CDKN1A), and p27Kip1 (CDKN1B). Alternative splicing results in multiple transcript variants. [provided by RefSeq, Mar 2014] (NCBI Entrez Gene Database, 1017)

Genes (131):
ADAM17, AKT1, ATR, ATRIP, AURKA, BCL2, BCL2L11, BGN, BRCA2, CASP3, CCNA1, CCNA2, CCND1, CCND3, CCNE1, CCNG2, CDC25A, CDC25B, CDC6, CDC7, CDH1, CDK1, CDK2, CDK20, CDK2AP1,
CDK2AP2, CDK4, CDK5, CDK6, CDK7, CDK9, CDKN1A, CDKN1B, CDKN2A, CDKN2D, CDKN3, CDT1, CETN2, CHEK1, CINP, CKS1B, CTNNB1, CUL4B, CYP2B6, CYP3A4, DDIT3, E2F1, E2F4, EEF2, EEF2K,
EIF3A, ERBB2, ERCC2, ESR1, ETS1, FBXW7, FOXO1, FUS, GADD45GIP1, GLI1, GSK3B, HDAC2, HGF, HIF1A, HRAS, IFNG, IGFBP3, IKBKB, IL1B, IL2, IRF1, KRT8, LATS1, LIN28A, MCM2,
MCM3, MCM4, MCM5, MCM7, MCM8, MDM2, MIR372, MIR376A1, MIR424, MIR503, MIR885, MIRLET7C, MMP1, MRE11, MS4A3, MYBBP1A, MYC, NBN, NCOR2, NFYA, NLK, NR1I2, PIN1, PKD2, PTP4A3,
PTPN6, PURA, RASSF1, RB1, RBBP8, RPA1, RPN2, SAMHD1, SKP2, SMAD2, SMAD3, SMG1, SNRPE, SP1, SPDYA, STAT1, STAT3, STK38, SYTL1, TFF1, TGFB1, TLR9, TNF, TP53, TPP2,
UBE2A, UGT1A1, UHRF2, USP37, ZBTB7A, ZNF266
